Organism: Homo sapiens
Source: Alliance of Genome Resources disease annotations
Evidence codes: IAGP association of genotype and phenotype

Associated genes (1):
- DSG2 (desmoglein 2): implicated, IAGP

Disease: dilated cardiomyopathy 1BB
A dilated cardiomyopathy that has material basis in mutation the DSG2 gene on chromosome 18q12.1.
Identifier: DOID:0110458
Synonyms: CMD1BB; familial isolated dilated cardiomyopathy
Parent terms: is a monogenic disease; is a dilated cardiomyopathy
